GO term: maintenance of protein location
Species: Saccharomyces cerevisiae S288C
Database: Gene Ontology annotations
Description: Any process in which a protein is maintained in a location and prevented from moving elsewhere. These include sequestration, stabilization to prevent transport elsewhere and the active retrieval of proteins that do move away.
Identifier: GO:0045185
Parent terms: is a maintenance of location; part of intracellular protein localization
Child terms with annotated genes: maintenance of protein location in cell (40)
Aspect: biological process
Evidence codes: IMP mutant phenotype

Genes annotated directly (3):
- BEM1 (phosphatidylinositol-3-phosphate-binding protein BEM1): involved in, IMP PMID:11927541
- GAL3 (transcriptional regulator GAL3): involved in, IMP PMID:19651897
- AIM44 (Aim44p): involved in, IMP (occurs in cellular bud neck) PMID:23468594

Further genes annotated to more specific terms (40):
- SVP26 (Svp26p)
- VPS15 (ubiquitin-binding serine/threonine protein kinase VPS15)
- VPS27 (ESCRT-0 subunit protein VPS27)
- EMP24 (Emp24p)
- ERP4 (Erp4p)
- BRE5 (Bre5p)
- ERP3 (Erp3p)
- SDS22 (type 1 protein phosphatase-activating protein SDS22)
- BST1 (Bst1p)
- RSR1 (Ras family GTPase RSR1)
- GZF3 (Gzf3p)
- VPS1 (dynamin-like GTPase VPS1)
- WTM1 (transcriptional modulator)
- FUS1 (Fus1p)
- DID4 (ESCRT-III subunit protein DID4)
- SSO2 (syntaxin)
- VPS74 (Vps74p)
- TCB3 (Tcb3p)
- UBP3 (mRNA-binding ubiquitin-specific protease UBP3)
- SSO1 (syntaxin)
- TCB2 (tricalbin)
- VPS13 (membrane morphogenesis protein VPS13)
- TOS2 (Tos2p)
- VPS5 (sorting nexin 1)
- OXR1 (Oxr1p)
- PEP8 (retromer subunit PEP8)
- RER1 (protein retrieval receptor)
- ERP1 (Erp1p)
- FAR1 (cyclin-dependent protein serine/threonine kinase inhibiting protein FAR1)
- NUM1 (Num1p)
- YOS9 (Yos9p)
- VPS35 (retromer subunit VPS35)
- VPS4 (AAA family ATPase VPS4)
- VPS36 (ESCRT-II subunit protein VPS36)
- PTP2 (tyrosine protein phosphatase PTP2)
- ERD1 (Erd1p)
- TCB1 (tricalbin)
- ERD2 (Erd2p)
- EPS1 (protein disulfide isomerase EPS1)
- ERP2 (Erp2p)
